Relations of Homo sapiens TAS2R43 in curated interaction databases, through Pathway Commons

TAS2R43 interacts with MAPT (BioGRID) [PMID 16176937].